Partial agenesis of the corpus callosum
Homo sapiens, Human Phenotype Ontology gene annotations

A partial failure of the development of the corpus callosum.

Identifier: HP:0001338
Synonyms: Corpus callosum agenesis, partial; Partial agenesis of corpus callosum; Partial corpus callosum agenesis; Partial or complete agenesis of corpus callosum; Partial to complete agenesis of corpus callosum; Partial-total agenesis of corpus callosum
Parent terms: is a Agenesis of corpus callosum

Genes with this phenotype in their diseases (68):
- TMEM260 (transmembrane protein 260): structural heart defects and renal anomalies syndrome (OMIM:617478, 2/4)
- NSD1 (nuclear receptor binding SET domain protein 1): Sotos syndrome (OMIM:117550)
- LRPPRC (leucine rich pentatricopeptide repeat containing): congenital lactic acidosis, Saguenay-Lac-Saint-Jean type (OMIM:220111, 1/6)
- GTF2E2 (general transcription factor IIE subunit 2): Trichothiodystrophy (ORPHA:33364, occasional)
- MED12 (mediator complex subunit 12): FG syndrome 1 (OMIM:305450)
- GPSM2 (G protein signaling modulator 2): Chudley-McCullough syndrome (OMIM:604213, 12/12); Chudley-McCullough syndrome (ORPHA:314597, very frequent)
- L1CAM (L1 cell adhesion molecule): X-linked complicated corpus callosum dysgenesis (OMIM:304100, 1/2)
- RNF113A (ring finger protein 113A): Trichothiodystrophy (ORPHA:33364, occasional)
- C2CD3 (C2 domain containing 3 centriole elongation regulator): Orofaciodigital syndrome type 14 (ORPHA:434179, frequent); orofaciodigital syndrome type 14 (OMIM:615948, 2/2)
- CDC40 (cell division cycle 40): pontocerebellar hypoplasia, type 15 (OMIM:619302, 4/8)
- CDK5RAP2 (CDK5 regulatory subunit associated protein 2): microcephaly 3, primary, autosomal recessive (OMIM:604804, 1/1)
- LONP1 (lon peptidase 1, mitochondrial): Pyruvate dehydrogenase E1-alpha deficiency (ORPHA:79243, occasional)
- TNR (tenascin R): neurodevelopmental disorder, nonprogressive, with spasticity and transient opisthotonus (OMIM:619653, 1/11)
- ACBD6 (acyl-CoA binding domain containing 6): neurodevelopmental disorder with progressive movement abnormalities (OMIM:620785, 4/45)
- PLK4 (polo like kinase 4): microcephaly and chorioretinopathy 2 (OMIM:616171, 2/7)
- KAT5 (lysine acetyltransferase 5): neurodevelopmental disorder with dysmorphic facies, sleep disturbance, and brain abnormalities (OMIM:619103, 1/3)
- GTF2H5 (general transcription factor IIH subunit 5): Trichothiodystrophy (ORPHA:33364, occasional)
- WDR4 (WDR4 tRNA N7-guanosine methyltransferase non-catalytic subunit): microcephaly, growth deficiency, seizures, and brain malformations (OMIM:618346, 2/2)
- TARS1 (threonyl-tRNA synthetase 1): Trichothiodystrophy (ORPHA:33364, occasional)
- KIDINS220 (kinase D interacting substrate 220): spastic paraplegia, intellectual disability, nystagmus, and obesity (OMIM:617296, 1/3)
- TUBB3 (tubulin beta 3 class III): Cortical dysgenesis with pontocerebellar hypoplasia due to TUBB3 mutation (ORPHA:300570, frequent)
- TCF12 (transcription factor 12): TCF12-related craniosynostosis (OMIM:615314, 2/72)
- TBCK (TBC1 domain containing kinase): hypotonia, infantile, with psychomotor retardation and characteristic facies 3 (OMIM:616900, 1/6)
- RNU5B-1 (RNA, U5B small nuclear 1): neurodevelopmental disorder with seizures and joint laxity (OMIM:621302, 1/1)
- FRMD4A (FERM domain containing 4A): severe intellectual disability-corpus callosum agenesis-facial dysmorphism-cerebellar ataxia syndrome (OMIM:616819)
- FRA10AC1 (FRA10A associated CGG repeat 1): neurodevelopmental disorder with growth retardation, dysmorphic facies, and corpus callosum abnormalities (OMIM:620113, 1/5)
- MAN2C1 (mannosidase alpha class 2C member 1): congenital disorder of deglycosylation 2 (OMIM:619775, 3/5)
- AMER1 (APC membrane recruitment protein 1): osteopathia striata with cranial sclerosis (OMIM:300373)
- LRP2 (LDL receptor related protein 2): Donnai-Barrow syndrome (OMIM:222448, 15/27)
- RNU4ATAC (RNA, U4atac small nuclear): microcephalic osteodysplastic primordial dwarfism type I (OMIM:210710, 1/10)
- KATNB1 (katanin regulatory subunit B1): lissencephaly 6 with microcephaly (OMIM:616212, 4/4)
- SRPK3 (SRSF protein kinase 3): intellectual developmental disorder, X-linked 114 (OMIM:301134, 3/4)
- ERCC3 (ERCC excision repair 3, TFIIH core complex helicase subunit): Trichothiodystrophy (ORPHA:33364, occasional)
- ROBO1 (roundabout guidance receptor 1): neurooculorenal syndrome (OMIM:620305, 1/7)
- SUPT16H (SPT16 homolog, facilitates chromatin remodeling subunit): neurodevelopmental disorder with dysmorphic facies and thin corpus callosum (OMIM:619480, 1/5)
- GTPBP2 (GTP binding protein 2): Jaberi-Elahi syndrome (OMIM:617988, 2/2)
- PTCH1 (patched 1): holoprosencephaly 7 (OMIM:610828, 1/8)
- MRPS25 (mitochondrial ribosomal protein S25): combined oxidative phosphorylation deficiency 50 (OMIM:619025, 1/1)
- PLCH1 (phospholipase C eta 1): holoprosencephaly 14 (OMIM:619895, 1/4)
- DDX3X (DEAD-box helicase 3 X-linked): Toriello-Carey syndrome (ORPHA:3338, occasional)
- PEX1 (peroxisomal biogenesis factor 1): peroxisome biogenesis disorder 1A (Zellweger) (OMIM:214100, 1/1)
- TUBA1A (tubulin alpha 1a): Lissencephaly due to TUBA1A mutation (ORPHA:171680, occasional)
- CRNKL1 (crooked neck pre-mRNA splicing factor 1): progressive microcephaly with simplified gyral pattern and cerebellar hypoplasia (OMIM:621436, 1/1)
- MPLKIP (M-phase specific PLK1 interacting protein): trichothiodystrophy 4, nonphotosensitive (OMIM:234050, occasional); Trichothiodystrophy (ORPHA:33364, occasional)
- TUBB (tubulin beta class I): complex cortical dysplasia with other brain malformations 6 (OMIM:615771, 2/3)
- LRRC32 (leucine rich repeat containing 32): cleft palate, proliferative retinopathy, and developmental delay (OMIM:619074, 1/3)
- ARID1B (AT-rich interaction domain 1B): Coffin-Siris syndrome 1 (OMIM:135900)
- GLI2 (GLI family zinc finger 2): holoprosencephaly 9 (OMIM:610829, 12/14)
- TRAPPC12 (trafficking protein particle complex subunit 12): Early-onset progressive encephalopathy-hearing loss-pons hypoplasia-brain atrophy syndrome (ORPHA:500144, frequent)
- KDM5B (lysine demethylase 5B): intellectual developmental disorder, autosomal recessive 65 (OMIM:618109, 1/3)
- OTX2 (orthodenticle homeobox 2): syndromic microphthalmia type 5 (OMIM:610125, 1/1)
- DHCR7 (7-dehydrocholesterol reductase): Smith-Lemli-Opitz syndrome (OMIM:270400, 1/1)
- CENPE (centromere protein E): microcephaly 13, primary, autosomal recessive (OMIM:616051, 1/2)
- PDHX (pyruvate dehydrogenase complex component X): pyruvate dehydrogenase E3-binding protein deficiency (OMIM:245349)
- DHCR24 (24-dehydrocholesterol reductase): desmosterolosis (OMIM:602398)
- CARS1 (cysteinyl-tRNA synthetase 1): Trichothiodystrophy (ORPHA:33364, occasional)
- PDHA1 (pyruvate dehydrogenase E1 subunit alpha 1): Pyruvate dehydrogenase E1-alpha deficiency (ORPHA:79243, occasional)
- CLCN3 (Cl-/H+ antiporter 3): neurodevelopmental disorder with hypotonia and brain abnormalities (OMIM:619512, 2/9); neurodevelopmental disorder with seizures and brain abnormalities (OMIM:619517, 2/2)
- TUBB2B (tubulin beta 2B class IIb): complex cortical dysplasia with other brain malformations 7 (OMIM:610031, 2/5)
- AARS1 (alanyl-tRNA synthetase 1): Trichothiodystrophy (ORPHA:33364, occasional)
- TBC1D32 (TBC1 domain family member 32): Alsahan-Harris syndrome (OMIM:621307, 1/1)
- ERCC2 (ERCC excision repair 2, TFIIH core complex helicase subunit): Trichothiodystrophy (ORPHA:33364, occasional)
- BORCS5 (BLOC-1 related complex subunit 5): Infantile osteopetrosis with neuroaxonal dysplasia (ORPHA:85179, frequent)
- SLC25A19 (solute carrier family 25 member 19): Amish lethal microcephaly (OMIM:607196, 1/1)
- DBR1 (debranching RNA lariats 1): Trichothiodystrophy (ORPHA:33364, occasional)
- MDH1 (malate dehydrogenase 1): developmental and epileptic encephalopathy, 88 (OMIM:618959)
- HECTD4 (HECT domain E3 ubiquitin protein ligase 4): neurodevelopmental disorder with seizures, spasticity, and complete or partial agenesis of the corpus callosum (OMIM:620250, 2/7)
- CRPPA (CDP-L-ribitol pyrophosphorylase A): muscular dystrophy-dystroglycanopathy (congenital with brain and eye anomalies), type A, 7 (OMIM:614643, 1/6)
